Organism: Xenopus tropicalis
Source: Gene Ontology annotations
Aspect: biological process
Evidence codes: IBA biological aspect of ancestor; IEA electronic annotation; ISS sequence or structural similarity

Genes annotated directly (4):
- ltn1 (listerin E3 ubiquitin protein ligase 1): acts upstream of or within, IEA; ISS | involved in, IBA
- nemf (nuclear export mediator factor): involved in, IBA
- rnf10 (ring finger protein 10): involved in, IBA
- znf574 (zinc finger protein 574): acts upstream of or within, ISS

GO term: ribosome-associated ubiquitin-dependent protein catabolic process
The chemical reactions and pathways resulting in the breakdown of a protein or peptide encoded by an aberrant message and associated with a stalled ribosome. Degradation is initiated by the covalent attachment of a ubiquitin group, or multiple ubiquitin groups, to the ribosome-associated protein.
Identifier: GO:1990116
Synonyms: ribosome-associated ubiquitin-dependent protein breakdown; ribosome-associated ubiquitin-dependent protein catabolism; ribosome-associated ubiquitin-dependent protein degradation
Parent terms: is a proteasome-mediated ubiquitin-dependent protein catabolic process
Child terms with annotated genes: CAT tailing (1)
